microRNA set: GO0048010 vascular endothelial growth factor receptor signaling pathway
Species: Homo sapiens
Database: miEAA, miRWalk GO mature

microRNAs (84):
hsa-miR-383-5p, hsa-miR-21-5p, hsa-miR-107, hsa-miR-186-5p, hsa-miR-373-3p, hsa-miR-140-5p, hsa-miR-200b-3p, hsa-miR-181c-5p, hsa-miR-193b-3p, hsa-miR-372-3p, hsa-miR-125a-5p, hsa-miR-10b-5p, hsa-miR-147a, hsa-miR-19b-3p, hsa-miR-7-5p, hsa-miR-130a-3p, hsa-miR-134-5p, hsa-miR-615-3p, hsa-miR-20b-5p, hsa-miR-93-3p, hsa-miR-200a-3p, hsa-miR-124-3p, hsa-miR-17-5p, hsa-miR-224-5p, hsa-miR-1236-3p,
hsa-miR-375-3p, hsa-miR-1-3p, hsa-miR-192-5p, hsa-miR-205-5p, hsa-miR-141-3p, hsa-miR-29c-3p, hsa-miR-100-5p, hsa-miR-520g-3p, hsa-miR-129-5p, hsa-let-7b-5p, hsa-miR-16-5p, hsa-miR-34a-5p, hsa-miR-126-3p, hsa-miR-150-5p, hsa-miR-195-5p, hsa-miR-378a-3p, hsa-miR-302d-3p, hsa-miR-200c-3p, hsa-miR-520h, hsa-miR-155-5p, hsa-miR-503-5p, hsa-miR-93-5p, hsa-miR-215-5p, hsa-miR-20a-5p, hsa-miR-145-5p,
hsa-miR-940, hsa-miR-125b-5p, hsa-miR-19a-3p, hsa-miR-15b-5p, hsa-miR-1229-3p, hsa-miR-9-5p, hsa-miR-128-3p, hsa-miR-34b-5p, hsa-miR-516a-5p, hsa-miR-24-3p, hsa-miR-106b-5p, hsa-miR-15a-5p, hsa-miR-23b-3p, hsa-miR-29b-3p, hsa-miR-133a-3p, hsa-miR-877-5p, hsa-miR-19b-1-5p, hsa-miR-324-5p, hsa-miR-204-5p, hsa-miR-302c-3p, hsa-miR-516a-3p, hsa-miR-181a-5p, hsa-miR-424-5p, hsa-miR-361-5p, hsa-miR-26b-5p,
hsa-miR-330-3p, hsa-miR-106a-5p, hsa-miR-34b-3p, hsa-miR-504-5p, hsa-miR-101-3p, hsa-miR-197-3p, hsa-miR-331-3p, hsa-miR-92a-3p, hsa-miR-335-5p
